Disease: Acute asthma
Species: Homo sapiens
Database: DisGeNET, all sources
UMLS: C0582415
Class: Disease or Syndrome

Score below 0.1, mostly text-mined (30):
- ADRB2 (adrenoceptor beta 2)
- CRP (C-reactive protein)
- EDN1 (endothelin 1)
- GSTP1 (glutathione S-transferase pi 1)
- NR4A1 (nuclear receptor subfamily 4 group A member 1)
- IGF1R (insulin like growth factor 1 receptor)
- IL6 (interleukin 6)
- IL10 (interleukin 10)
- IL13 (interleukin 13)
- CXCL10 (C-X-C motif chemokine ligand 10)
- MAF (MAF bZIP transcription factor)
- MUC5AC (mucin 5AC, oligomeric mucus/gel-forming)
- PPARG (peroxisome proliferator activated receptor gamma)
- MAPK3 (mitogen-activated protein kinase 3)
- CCL5 (C-C motif chemokine ligand 5)
- SYK (spleen associated tyrosine kinase)
- TAC1 (tachykinin precursor 1)
- TLR2 (toll like receptor 2)
- TLR3 (toll like receptor 3)
- TLR4 (toll like receptor 4)
- SCGB1A1 (secretoglobin family 1A member 1)
- IL32 (interleukin 32)
- BET1 (Bet1 golgi vesicular membrane trafficking protein)
- ARIH1 (ariadne RBR E3 ubiquitin protein ligase 1)
- TLR9 (toll like receptor 9)
- MYDGF (myeloid derived growth factor)
- IL25 (interleukin 25)
- IL33 (interleukin 33)
- MIR126 (microRNA 126)
- MUC5B (mucin 5B, oligomeric mucus/gel-forming)
